Phenotype: oxidative stress resistance: decreased
Species: Saccharomyces cerevisiae S288C
Database: Saccharomyces Genome Database phenotype annotations
Description: The level of resistance to oxidative stress.
Child terms with annotated genes: oxidative stress resistance: decreased (hydrogen peroxide) (808); oxidative stress resistance: decreased (paraquat) (489); oxidative stress resistance: decreased (dioxygen) (83); oxidative stress resistance: decreased (menadione) (18); oxidative stress resistance: decreased (cumene hydroperoxide) (62); oxidative stress resistance: decreased (linoleic acid hydroperoxide) (67); oxidative stress resistance: decreased (tert-butyl hydroperoxide) (39); oxidative stress resistance: decreased (1,1'-azobis(N,N-dimethylformamide)) (21); oxidative stress resistance: decreased (acetic acid) (4); oxidative stress resistance: decreased (rotenone) (4); oxidative stress resistance: decreased (glycerol | paraquat) (1); oxidative stress resistance: decreased (4-nitroquinoline N-oxide) (2); oxidative stress resistance: decreased (N-nitrosodiethylamine) (2); oxidative stress resistance: decreased (copper(II) sulfate) (3); oxidative stress resistance: decreased (KP1019) (3); oxidative stress resistance: decreased (2-tert-butylhydroquinone) (1); oxidative stress resistance: decreased (diethyl maleate) (2); oxidative stress resistance: decreased (N-ethylmaleimide) (1); oxidative stress resistance: decreased (cadmium dichloride) (4); oxidative stress resistance: decreased (allicin) (5); oxidative stress resistance: decreased (lipid hydroperoxide) (1); oxidative stress resistance: decreased (meso-tetrakis(N-methyl-4-pyridyl)porphine tetrakis(p-toluenesulfonate)) (2); oxidative stress resistance: decreased (ozone) (3); oxidative stress resistance: decreased (rose bengal) (4); oxidative stress resistance: decreased (cadmium(2+)) (2); oxidative stress resistance: decreased (menadione | plumbagin) (1); oxidative stress resistance: decreased (sodium chlorite) (1); oxidative stress resistance: decreased (sodium hypochlorite) (1); oxidative stress resistance: decreased (disulfiram) (1); oxidative stress resistance: decreased (allyl alcohol) (1); oxidative stress resistance: decreased (lapachol) (1); oxidative stress resistance: decreased (1,4-naphthoquinone) (1); oxidative stress resistance: decreased (diatomic oxygen) (2); oxidative stress resistance: decreased (phenylhydrazine) (1); oxidative stress resistance: decreased (linoleic acid) (1); oxidative stress resistance: decreased (4-hydroxynon-2-enal) (1)
Further genes annotated only to more specific terms: 1231

Genes whose perturbation gives this phenotype (7):
- GRX5 (monothiol glutaredoxin GRX5): null, classical genetics, oxidative stress induced by photo dynamic therapy (PDT) medi PMID:20381373
- MGM101 (Mgm101p): null, classical genetics, permissive temperature (25°C), oxidative stress specifically affects the mtDNA; measured by respiratory deficiency upon outgrowth a PMID:10209025
- RGS2 (GTPase-activating protein RGS2): null, classical genetics, acetic acid (4.2g/L) PMID:38539794; null, classical genetics, hydrogen peroxide (5mM) PMID:38539794
- RIM15 (protein kinase RIM15): null, classical genetics, acetic acid (4.2g/L) PMID:38539794; null, classical genetics, hydrogen peroxide (5mM) PMID:38539794; reduction of function, classical genetics, acetic acid (4.2g/L) PMID:38539794
- SIP18 (Sip18p): null, classical genetics, acetic acid (4.2g/L) PMID:38539794; null, classical genetics, hydrogen peroxide (5mM) PMID:38539794
- SRX1 (sulfiredoxin): null, classical genetics, acetic acid (4.2g/L) PMID:38539794; null, classical genetics, hydrogen peroxide (5mM) PMID:38539794
- YDJ1 (type I HSP40 co-chaperone YDJ1): null, classical genetics, acetic acid (4.2g/L) PMID:38539794; null, classical genetics, hydrogen peroxide (5mM) PMID:38539794
